Organism: Sus scrofa
Source: Gene Ontology annotations
Aspect: biological process
Evidence codes: IBA biological aspect of ancestor; IEA electronic annotation; ISS sequence or structural similarity

Genes annotated directly (4):
- GCAT (glycine C-acetyltransferase): involved in, IEA
- TDH: involved in, ISS; IBA
- THA1 (threonine aldolase 1): involved in, IBA
- SDSL (serine dehydratase like): involved in, IBA

GO term: L-threonine catabolic process
The chemical reactions and pathways resulting in the breakdown of L-threonine.
Identifier: GO:0006567
Synonyms: threonine breakdown; threonine catabolism; threonine degradation
Parent terms: is a L-threonine metabolic process; is a amino acid catabolic process; is a proteinogenic amino acid catabolic process
